# reticulocytopenia

Organism: Mus musculus
Source: Mouse Genome Informatics, Mammalian Phenotype annotations of single-gene genotypes

decrease in the normal number of circulating reticulocytes

Genes whose perturbation gives this phenotype (9):
- Cdk5rap2 (CDK5 regulatory subunit associated protein 2): Cdk5rap2<an>/Cdk5rap2<an> PMID:4596202
- Flvcr1 (feline leukemia virus subgroup C cellular receptor 1): Flvcr1<tm1.1Jlab>/Flvcr1<tm1.1Jlab> PMID:18258918
- Ikzf1 (IKAROS family zinc finger 1): Ikzf1<plstc>/Ikzf1<plstc> PMID:12871645
- Mfsd2b (MFSD2 lysolipid transporter B, sphingolipid): Mfsd2b<tm1a(KOMP)Wtsi>/Mfsd2b<tm1a(KOMP)Wtsi> PMID:29045386
- Npm1 (nucleophosmin 1): Npm1<tm1Ppp>/Npm1<+> PMID:16007073
- Pbx4 (pre B cell leukemia homeobox 4): Pbx4<em2Hncs>/Pbx4<em2Hncs> PMID:38230761
- Pura (purine rich element binding protein A): Pura<tm1Kkh>/Pura<tm1Kkh> PMID:12972605
- Rps19 (ribosomal protein S19): Rps19<Mhdadsk3>/Rps19<+> PMID:18641651
- Slc4a1 (solute carrier family 4 (anion exchanger), member 1): Slc4a1<wan>/Slc4a1<wan>

Identifier: MP:0008941
Synonyms: decreased immature erythrocyte number; decreased reticulocyte number; reduced immature erythrocyte number; reduced reticulocyte number
Parent terms: is a abnormal reticulocyte cell number; is a decreased myeloid cell number
